Organism: Macaca mulatta
Source: Gene Ontology annotations
Aspect: biological process
Evidence codes: IBA biological aspect of ancestor; ISS sequence or structural similarity

Genes annotated directly (2):
- F2R (coagulation factor II thrombin receptor): involved in, ISS
- GPHN (gephyrin): involved in, IBA

GO term: establishment of synaptic specificity at neuromuscular junction
The biological process in which a synapse between a motor neuron and a muscle is initially formed.
Identifier: GO:0007529
Parent terms: is a synapse organization; part of neuromuscular junction development
